decreased circulating chloride level
Mus musculus (genes given as human orthologs), Harmonizome dataset MPO Gene-Phenotype Associations

Link: http://www.informatics.jax.org/searches/Phat.cgi?id=MP:0003020
Set type: phenotype
Association: gene-phenotype associations from phenotyping studies of knockout mice
Measurement: association by various assays depending on phenotype

Genes (24):
BSND, SIRT2, GAR1, MTA1, OXGR1, SLC12A1, SLC26A3, C1orf198, HSD11B2, XYLB, SETMAR, WWOX, SMYD2, CYP11B1, DUSP4, FARSA, DNASE2B, WNK4, RNASE10, ALDH16A1, FHL1, ACSBG2, BBS5, SERF1A
